MAGI2
Homo sapiens, miEAA, NPInter mature

microRNAs (16):
- hsa-miR-127-3p
- hsa-miR-1298-5p
- hsa-miR-1321
- hsa-miR-139-3p
- hsa-miR-1915-3p
- hsa-miR-21-3p
- hsa-miR-27b-3p
- hsa-miR-29c-3p
- hsa-miR-3143
- hsa-miR-4270
- hsa-miR-492
- hsa-miR-548v
- hsa-miR-590-3p
- hsa-miR-624-3p
- hsa-miR-664a-3p
- hsa-miR-665
